Organism: Homo sapiens
Source: Rat Genome Database disease ontology annotations
Evidence codes: EXP inferred from experiment; IAGP association of genotype and phenotype

Genes annotated directly (1):
- LMBR1 (limb development membrane protein 1): EXP from CTD; IAGP from ClinVar; IAGP from OMIM; 1 more

Disease: Laurin-Sandrow syndrome
A dysostosis characterized by polysyndactyly of hands and/or feet, mirror image duplication of the feet, nasal defects, and loss of identity between fibula and tibia that has material basis in heterozygous inheritance of small (less than 80kb) duplications in a SHH regulatory element located in intron 5 of the LMBR1 gene on chromosome 7q36.3.
Identifier: DOID:0111350
Synonyms: duplication of fibula and ulna with absence of tibia and radius; fibula ulna duplication, tibia radius absence; Laurin-Sandrow syndrome, segmental; LSS; miccor hands and feet with nasal defects; MIP
Parent terms: is a autosomal dominant disease; is a dysostosis; is a syndrome; is a Congenital Foot Deformities; is a Ectromelia; is a Congenital Hand Deformities; is a Multiple Abnormalities
